Organism: Rattus norvegicus
Source: Gene Ontology annotations
Aspect: biological process
Evidence codes: IBA biological aspect of ancestor; IMP mutant phenotype; ISO sequence orthology; ISS sequence or structural similarity

Genes annotated directly (7):
- Lpcat3 (lysophosphatidylcholine acyltransferase 3): involved in, ISS; ISO
- Reep5 (receptor accessory protein 5): involved in, ISS; ISO
- Steep1 (STING1 ER exit protein 1): involved in, IBA; ISO
- Stx18 (syntaxin 18): involved in, ISO
- Tmed2 (transmembrane p24 trafficking protein 2): acts upstream of or within, ISO
- Trdn (triadin): involved in, IMP PMID:22505613
- Vapb (VAMP associated protein B and C): involved in, IBA

Further genes annotated to more specific terms (10):
Arl6ip1, Atl1, Atl2, Atl3, Bnip1, Rtn1, Rtn2, Rtn3, Rtn4, Vcpip1

GO term: endoplasmic reticulum membrane organization
A process that is carried out at the cellular level which results in the assembly, arrangement of constituent parts, or disassembly of an endoplasmic reticulum membrane.
Identifier: GO:0090158
Synonyms: endoplasmic reticulum membrane organisation
Parent terms: is a membrane organization; part of endoplasmic reticulum organization
Child terms with annotated genes: endoplasmic reticulum membrane fusion (5); endoplasmic reticulum tubular network membrane organization (8)
